GO term: pexophagy
Species: Homo sapiens
Database: Gene Ontology annotations
Description: The selective autophagy process in which a peroxisome is degraded by macroautophagy.
Identifier: GO:0000425
Synonyms: macropexophagy
Parent terms: is a macroautophagy; is a autophagy of peroxisome
Aspect: biological process
Evidence codes: IBA biological aspect of ancestor; IDA direct assay; IEA electronic annotation; IMP mutant phenotype; ISS sequence or structural similarity; TAS traceable author statement

Genes annotated directly (7):
- ACBD5 (acyl-CoA binding domain containing 5): involved in, IMP PMID:24535825; IEA
- ATM (ATM serine/threonine kinase): involved in, IDA PMID:26344566
- PEX2 (peroxisomal biogenesis factor 2): involved in, IDA (part of cellular response to reactive oxygen species) PMID:26344566; IDA PMID:27597759
- PEX5 (peroxisomal biogenesis factor 5): involved in, IDA PMID:26344566
- PJVK (pejvakin): involved in, ISS; IEA
- SQSTM1 (sequestosome 1): involved in, IDA PMID:26344566
- USP30 (ubiquitin specific peptidase 30): involved in, TAS

Genes annotated directly: involved in, IBA (9):
ATG2A, ATG2B, PIK3C3, PIK3R4, RB1CC1, WDR45, WDR45B, WIPI1, WIPI2
